GO term: preribosome, small subunit precursor
Species: Drosophila melanogaster
Database: Gene Ontology annotations
Description: A preribosomal complex consisting of 20S pre-rRNA, ribosomal proteins including late-associating small subunit proteins, and associated proteins; a precursor of the eukaryotic cytoplasmic small ribosomal subunit.
Identifier: GO:0030688
Parent terms: is a preribosome
Child terms with annotated genes: Noc4p-Nop14p complex (2)
Aspect: cellular component
Evidence codes: IBA biological aspect of ancestor; IEA electronic annotation

Genes annotated directly (4):
- Nnp-1 (Nnp-1): part of, IEA
- CG16753 (uncharacterized protein): part of, IEA
- CG3008 (uncharacterized protein): part of, IBA; IEA
- CG2972 (uncharacterized protein): part of, IBA; IEA

Genes annotated directly: part of, IBA (5):
- RIOK1 (RIO kinase 1)
- RIOK2 (RIO kinase 2)
- bys (by S6)
- CG11123 (uncharacterized protein)
- LTV1 (LTV1 ribosome biogenesis factor)

Further genes annotated to more specific terms (2):
CG2875, l(3)07882
